Set: neuromast hair cell development
Species: Danio rerio
Database: FishEnrichr library Phenotype GeneRIF Predicted zscore
Set type: genes predicted for the term from their co-expression with genes already linked to it

Genes (91):
abcc6a, ackr3b, adgra2, adgrg6, and1, and2, angptl2b, aqp3a, bmp2a, boc, cav1, cavin1b, cd2ap, cdon, cfl1l, cldnb, col12a1b, col18a1a, col1a1a, col1a1b, creb3l2, cyp26b1, disp1, dlx3b, dlx5a,
dusp6, ednraa, elovl4b, enc3, enpp2, fbln1, fgf10a, fgfr2, foxc1b, foxo4, fzd2, gas6, gna12a, hapln1a, hes1, hey1, hmcn2, hmgcs1, hs3st3l, il6st, ism1, itga6b, itgav, itgb3a, jag1b,
jam3b, jupa, kitlga, klf6a, kremen1, loxa, lrp5, ltbp3, lum, mmp11a, mmp14a, mmp14b, mmp2, myo18aa, myo1ea, ndrg1b, net1, notch2, notch3, ntn2, pdgfra, pdgfrb, pkp2, prdm5, rbm24a,
runx2b, sdc2, sox5, sparc, spint1a, stat3, tbx2b, tfap2c, tgfb3, tp63, twist3, vap, vclb, vgll4b, wls, yap1
